substance K receptor binding
Homo sapiens, Gene Ontology annotations

Binding to a substance K receptor.

Identifier: GO:0031837
Synonyms: neurokinin-A receptor binding
Parent terms: is a neurokinin receptor binding
Aspect: molecular function
Evidence codes: IPI physical interaction

Genes annotated directly (3):
- TAC1 (tachykinin precursor 1): enables, IPI with TACR2 PMID:12716968
- TAC3 (tachykinin precursor 3): enables, IPI with TACR2 PMID:12716968
- TAC4 (tachykinin precursor 4): enables, IPI with TACR2 PMID:12716968
